Organism: Candida albicans SC5314
Source: Gene Ontology annotations
Aspect: molecular function
Evidence codes: IBA biological aspect of ancestor; IEA electronic annotation

Genes annotated directly (1):
- CAALFM_C105360CA (non-canonical poly(A) polymerase): enables, IEA

Genes annotated directly: enables, IBA (4):
- CAALFM_CR01820WA (uncharacterized protein)
- CAALFM_CR03950WA (uncharacterized protein)
- CAALFM_CR07080WA (translation initiation factor 6)
- NMD3 (ribosome-binding protein)

GO term: ribosomal large subunit binding
Binding to a large ribosomal subunit.
Identifier: GO:0043023
Parent terms: is a ribosome binding
